abnormal kidney collecting duct epithelium morphology
Mus musculus (genes given as human orthologs), Harmonizome dataset MPO Gene-Phenotype Associations

any structural anomaly of the simple cuboidal epithelium lining the lumen of kidney collecting ducts; the mature and differentiated CD epithelium comprises two unique cells types with principal cells responsible for vasopressin-regulated water reabsorption, and intercalated cells regulating acid-base homeostasis; injury to the epithelium is believed to cause epithelial cells to acquire mesenchymal characteristics via epithelial-mesenchymal transition (EMT), a process through which tubular epithelial cells may transform into interstitial fibroblasts and promote renal fibrosis (Mammalian Phenotype Ontology, MP_0011843)

Link: http://www.informatics.jax.org/searches/Phat.cgi?id=MP:0011843
Set type: phenotype
Association: gene-phenotype associations from phenotyping studies of knockout mice
Measurement: association by various assays depending on phenotype

Genes (7):
ANK3, FGF7, FOXI1, CD63, WNT9B, HSD17B2, TFCP2L1
